Organism: Danio rerio
Source: Alliance of Genome Resources curated wild-type expression
Aspect: zebrafish anatomy
Further genes annotated only to more specific terms: 1028

Genes expressed here (57):
- fzd7a (frizzled class receptor 7a): (Pharyngula:Prim-5, RNA in situ) PMID:26105184
- chrd (chordin): (Larval:Days 7-13, RNA in situ) PMID:17948314
- nol4lb (nucleolar protein 4-like b): (Segmentation:26+ somites, RNA in situ) PMID:26934290
- slc6a6b (solute carrier family 6 member 6b): (Pharyngula:Prim-15, RNA in situ) PMID:18407297
- unc119a1 (unc-119 lipid binding chaperone a1): (Segmentation:5-9 somites, RNA in situ) PMID:31055152
- rnu6ataca: (Pharyngula:Prim-5, RNA in situ) PMID:18022366
- hoxa10b (homeobox A10b): (Pharyngula:Prim-15, RNA in situ) PMID:18638469; (Pharyngula:Prim-5, RNA in situ) PMID:18638469
- rnu2: (Pharyngula:Prim-5, RNA in situ) PMID:18022366
- isl1a (ISL LIM homeobox 1a): (Hatching:Long-pec, RNA in situ) PMID:23518338
- aldh1a2 (aldehyde dehydrogenase 1 family, member A2): (Segmentation:20-25 somites, RNA in situ) PMID:25473832; (Pharyngula:Prim-5, RNA in situ) PMID:25473832; 1 more
- npnta (nephronectin a): (Hatching:Pec-fin, RNA in situ) PMID:27265864
- ube2ib (ubiquitin-conjugating enzyme E2Ib): (Pharyngula:Prim-25, RNA in situ) PMID:17035631
- mosmob (modulator of smoothened b): (Segmentation:14-19 somites, RNA in situ) PMID:34746155
- tgfbr2b (transforming growth factor beta receptor 2b): (Pharyngula:Prim-15, RNA in situ) PMID:27499523
- hoxd13a (homeobox D13a): (Pharyngula:Prim-5, RNA in situ) PMID:18638469
- hoxd11a (homeobox D11a): (Pharyngula:Prim-5, RNA in situ) PMID:18638469
- gdf6a (growth differentiation factor 6a): (Segmentation:26+ somites, RNA in situ) PMID:7734395
- sox9a (SRY-box transcription factor 9a): (Larval:Day 6, RNA in situ) PMID:17948314; (Larval:Days 7-13, RNA in situ) PMID:17948314
- tfap2a (transcription factor AP-2 alpha): (Segmentation:20-25 somites, RNA in situ); (Pharyngula:Prim-5, RNA in situ); 1 more
- hoxb1a (homeobox B1a): (Segmentation:10-13 somites, RNA in situ) PMID:9799433
- hoxd9a (homeobox D9a): (Pharyngula:Prim-5, RNA in situ) PMID:18638469
- ptch1 (patched 1): (Hatching:Pec-fin, RNA in situ) PMID:21925490
- wu:fc24e06 (wu:fc24e06): (Segmentation:14-19 somites, RNA in situ)
- gja1b (gap junction protein alpha 1b): (Adult, immunohistochemistry) PMID:18406403; (Adult, RNA in situ) PMID:18406403
- foxc1a (forkhead box C1a): (Segmentation:14-19 somites, RNA in situ) PMID:21555593
- evx1 (even-skipped homeobox 1): (Segmentation:26+ somites, RNA in situ) PMID:11091087; (Segmentation:14-19 somites, RNA in situ) PMID:11091087
- zfand5a (zinc finger, AN1-type domain 5a): (Segmentation:5-9 somites, RNA in situ)
- pcdh10b (protocadherin 10b): (Hatching:Long-pec, RNA in situ)
- hoxa13b (homeobox A13b): (Pharyngula:Prim-5, RNA in situ) PMID:18638469; (Pharyngula:Prim-15, RNA in situ) PMID:18638469
- gdf11 (growth differentiation factor 11): (Larval:Protruding-mouth, RNA in situ) PMID:34113007; (Larval:Day 4, RNA in situ) PMID:34113007; 1 more
- fgf24 (fibroblast growth factor 24): (Hatching:Long-pec, RNA in situ) PMID:23518338
- znf703 (zinc finger protein 703): (Segmentation:14-19 somites, RNA in situ) PMID:21555593
- bmp4 (bone morphogenetic protein 4): (Larval:Days 7-13, RNA in situ) PMID:17948314
- hoxa9b (homeobox A9b): (Pharyngula:Prim-5, RNA in situ) PMID:18638469; (Pharyngula:Prim-15, RNA in situ) PMID:18638469
- fstl1a (follistatin like 1a): (Segmentation:1-4 somites, RNA in situ) PMID:16890217; (Segmentation:20-25 somites, RNA in situ)
- barx1 (BARX homeobox 1): (Larval:Protruding-mouth, RNA in situ) PMID:17823612; (Larval:Day 4, RNA in situ) PMID:17823612
- hoxb5a (homeobox B5a): (Segmentation:10-13 somites, RNA in situ) PMID:9799433
- twist1a (twist family bHLH transcription factor 1a): (Segmentation:14-19 somites, RNA in situ) PMID:21555593; (Segmentation:14-19 somites, RNA in situ) PMID:23028350
- prrx1b (paired related homeobox 1b): (Pharyngula:Prim-25, RNA in situ) PMID:27058748
- wu:fb23h02 (wu:fb23h02): (Segmentation:14-19 somites, RNA in situ); (Segmentation:5-9 somites, RNA in situ); 1 more
- uxs1 (UDP-glucuronate decarboxylase 1): (Pharyngula:Prim-5, RNA in situ) PMID:20226781
- fgf10a (fibroblast growth factor 10a): (Pharyngula:Prim-5, RNA in situ) PMID:16949569; (Hatching:Long-pec, RNA in situ) PMID:23518338
- col2a1a (collagen, type II, alpha 1a): (Larval:Days 14-20, RNA in situ) PMID:17948314; (Larval:Days 7-13, RNA in situ) PMID:17948314; 1 more
- ids (iduronate 2-sulfatase): (Hatching:Long-pec, RNA in situ) PMID:19761845
- sf3b2 (splicing factor 3b, subunit 2): (Segmentation:14-19 somites, RNA in situ)
- hoxd10a (homeobox D10a): (Pharyngula:Prim-5, RNA in situ) PMID:18638469
- meis3 (myeloid ecotropic viral integration site 3): (Pharyngula:Prim-5, RNA in situ); (Pharyngula:Prim-25, RNA in situ); 2 more
- rps2 (ribosomal protein S2): (Pharyngula:Prim-5, RNA in situ); (Segmentation:20-25 somites, RNA in situ)
- loxl3a (lysyl oxidase like 3a): (Larval:Day 4, RNA in situ) PMID:21244857
- plxna2 (plexin A2): (Segmentation:10-13 somites, RNA in situ) PMID:24917502; (Segmentation:5-9 somites, RNA in situ) PMID:24917502
- mosmoa (modulator of smoothened a): (Segmentation:14-19 somites, RNA in situ) PMID:34746155
- sdc2 (syndecan 2): (Pharyngula:Prim-5, RNA in situ) PMID:14592839
- hoxd12a (homeobox D12a): (Pharyngula:Prim-5, RNA in situ) PMID:18638469
- prdm1a (PR domain containing 1a, with ZNF domain): (Pharyngula:Prim-5, RNA in situ) PMID:16949569
- prrx1a (paired related homeobox 1a): (Pharyngula:Prim-25, RNA in situ) PMID:27058748
- tbx5a (T-box transcription factor 5a): (Pharyngula:Prim-5, RNA in situ) PMID:16949569
- hoxa11b (homeobox A11b): (Pharyngula:Prim-15, RNA in situ) PMID:18638469; (Pharyngula:Prim-5, RNA in situ) PMID:18638469

Structure: mesenchyme
A mesh-like cell arrangement, less compact than an epithelium.
Identifier: ZFA:0000393
Parent terms: is a portion of tissue
Child terms with annotated genes: trunk mesenchyme (834); head mesenchyme (225); ventral mesenchyme (71); mesenchyme dorsal fin (1); mesenchyme median fin fold (7); mesenchyme pectoral fin (62)
